epithelium of seminal vesicle
Mus musculus, Alliance of Genome Resources curated wild-type expression

Identifier: EMAPA:29771
Parent terms: is a male lower urogenital tract epithelium; part of seminal vesicle
Aspect: anatomical structure

Genes expressed here (76):
- Itga3 (integrin alpha 3): (TS25, RNA in situ) PMID:21905163; (TS25, RNA in situ)
- Apobec2 (apolipoprotein B mRNA editing enzyme, catalytic polypeptide 2): (TS25, RNA in situ) PMID:23920106; (TS28, RNA in situ) PMID:23920106
- Dnmt1 (DNA methyltransferase 1): (TS26, RNA in situ); (TS24, RNA in situ); 6 more
- Foxa1 (forkhead box A1): (TS28, immunohistochemistry) PMID:15567715
- Rspo4 (R-spondin 4): (TS28, RNA in situ)
- Wnt2b (wingless-type MMTV integration siteWNT): (TS25, RNA in situ) PMID:21936019
- Pcdh1 (protocadherin 1): (TS28, RNA in situ) PMID:18729229
- Cd24a (CD24a antigen): (TS28, RNA in situ); (TS25, RNA in situ); 1 more
- Wnt2 (WNT family member 2): (TS28, RNA in situ) PMID:21936019
- Lef1 (lymphoid enhancer binding factor 1): (TS25, RNA in situ) PMID:21936019
- Grhl2 (grainyhead like transcription factor 2): (TS25, RNA in situ) PMID:21905163; (TS25, RNA in situ)
- Fgf9 (fibroblast growth factor 9): (TS25, RNA in situ); (TS25, RNA in situ) PMID:21905163
- Psap (prosaposin): (TS28, RNA in situ) PMID:7992842
- Bmi1 (Bmi1 proto-oncogene, polycomb ring finger): (TS25, RNA in situ); (TS25, RNA in situ) PMID:21905163
- Ilf3 (interleukin enhancer binding factor 3): (TS25, RNA in situ); (TS25, RNA in situ) PMID:21905163
- Sema3c (sema domain, immunoglobulin domain (Ig), short basic domain, secreted, (semaphorin) 3C): (TS25, RNA in situ) PMID:21905163
- Krt20 (keratin 20): (TS25, RNA in situ) PMID:21905163; (TS25, RNA in situ)
- Wnt7b (WNT family member 7B): (TS25, RNA in situ); (TS25, RNA in situ) PMID:21936019; 2 more
- Mlh1 (mutL homolog 1): (TS28, RNA in situ) PMID:23920106; (TS25, RNA in situ) PMID:23920106
- Pelo (pelota mRNA surveillance and ribosome rescue factor): (TS25, RNA in situ); (TS25, RNA in situ) PMID:21905163
- Mbd2 (methyl-CpG binding domain protein 2): (TS28, RNA in situ) PMID:23920106; (TS25, RNA in situ) PMID:23920106; 3 more
- Ctnnb1 (catenin beta 1): (TS28, immunohistochemistry) PMID:21936019; (TS25, immunohistochemistry) PMID:21936019
- Lrp5 (low density lipoprotein receptor-related protein 5): (TS25, RNA in situ) PMID:21905163; (TS25, RNA in situ); 1 more
- Tdg (thymine DNA glycosylase): (TS25, RNA in situ) PMID:23920106; (TS28, RNA in situ) PMID:23920106
- Tspo (translocator protein): (TS28, immunohistochemistry) PMID:24040265
- Ceacam10 (CEA cell adhesion molecule 10): (TS28, immunohistochemistry) PMID:15901639; (TS28, RT-PCR) PMID:15901639
- Wnt5a (WNT family member 5A): (TS25, RNA in situ)
- Gata2 (GATA binding protein 2): (TS25, RNA in situ) PMID:21905163; (TS25, RNA in situ)
- Ptk2 (PTK2 protein tyrosine kinase 2): (TS25, RNA in situ); (TS25, RNA in situ) PMID:21905163
- Apobec3 (apolipoprotein B mRNA editing enzyme, catalytic polypeptide 3): (TS28, RNA in situ) PMID:23920106; (TS25, RNA in situ) PMID:23920106
- Krt7 (keratin 7): (TS25, RNA in situ); (TS25, RNA in situ) PMID:21905163
- Tet3 (tet methylcytosine dioxygenase 3): (TS28, RNA in situ) PMID:23920106; (TS25, RNA in situ) PMID:23920106
- Mif (macrophage migration inhibitory factor (glycosylation-inhibiting factor)): (TS25, RNA in situ) PMID:21905163; (TS25, RNA in situ)
- Chd2 (chromodomain helicase DNA binding protein 2): (TS28, RNA in situ) PMID:23920106; (TS25, RNA in situ) PMID:23920106
- Kremen1 (kringle containing transmembrane protein 1): (TS25, RNA in situ) PMID:21905163; (TS25, RNA in situ)
- Itga6 (integrin alpha 6): (TS25, RNA in situ)
- Wnt16 (WNT family member 16): (TS28, RNA in situ)
- Snai3 (snail family zinc finger 3): (TS25, RNA in situ); (TS25, RNA in situ) PMID:21905163
- Qsox1 (quiescin Q6 sulfhydryl oxidase 1): (TS28, immunohistochemistry) PMID:18034316
- Wnt3a (WNT family member 3A): (TS25, RNA in situ); (TS28, RNA in situ)
- Dnmt3b (DNA methyltransferase 3B): (TS26, RNA in situ); (TS28, RNA in situ) PMID:23920106; 4 more
- Rac1 (Rac family small GTPase 1): (TS25, RNA in situ); (TS25, RNA in situ) PMID:21905163
- Wnt6 (WNT family member 6): (TS25, RNA in situ) PMID:21936019; (TS25, RNA in situ); 2 more
- Ncoa4 (nuclear receptor coactivator 4): (TS28, immunohistochemistry) PMID:20354146
- Pms2 (PMS1 homolog2, mismatch repair system component): (TS28, RNA in situ) PMID:23920106; (TS25, RNA in situ) PMID:23920106
- Wnt4 (WNT family member 4): (TS28, RNA in situ)
- Kit (Kit proto-oncogene receptor tyrosine kinase): (TS25, RNA in situ) PMID:21905163; (TS25, RNA in situ)
- Wdr77 (WD repeat domain 77): (TS25, RNA in situ); (TS25, RNA in situ) PMID:21905163
- Slc52a3 (solute carrier protein family 52, member 3): (TS28, immunohistochemistry) PMID:26976849
- Lrp6 (low density lipoprotein receptor-related protein 6): (TS25, RNA in situ) PMID:21905163
- Fgfr2 (fibroblast growth factor receptor 2): (TS24, RNA in situ) PMID:7655084
- Rspo1 (R-spondin 1): (TS28, RNA in situ)
- Dnmt3a (DNA methyltransferase 3A): (TS28, RNA in situ) PMID:23920106; (TS28, RNA in situ); 6 more
- Rspo3 (R-spondin 3): (TS28, RNA in situ)
- Serpine2 (serine (or cysteine) peptidase inhibitor, clade E, member 2): (TS28, RNA in situ) PMID:8306878; (TS28, immunohistochemistry) PMID:8306878
- Ar (androgen receptor): (TS26, immunohistochemistry) PMID:11735006
- Krt14 (keratin 14): (TS28, immunohistochemistry) PMID:15922574
- Tet2 (tet methylcytosine dioxygenase 2): (TS28, RNA in situ) PMID:23920106; (TS25, RNA in situ) PMID:23920106
- Kdm1a (lysine (K)-specific demethylase 1A): (TS25, RNA in situ) PMID:21905163; (TS25, RNA in situ); 4 more
- Eaf2 (ELL associated factor 2): (TS25, RNA in situ) PMID:21905163; (TS25, RNA in situ)
- Wnt9b (WNT family member 9B): (TS25, RNA in situ); (TS25, RNA in situ) PMID:21905163; 3 more
- Jag1 (jagged 1): (TS25, RNA in situ) PMID:21905163; (TS25, RNA in situ)
- Trp63 (transformation related protein 63): (TS28, immunohistochemistry) PMID:15922574
- Rnf187 (ring finger protein 187): (TS25, RNA in situ); (TS25, RNA in situ) PMID:21905163
- Esrrg (estrogen-related receptor gamma): (TS25, RNA in situ); (TS25, RNA in situ) PMID:21905163
- Ung (uracil DNA glycosylase): (TS25, RNA in situ) PMID:23920106
- Tet1 (tet methylcytosine dioxygenase 1): (TS25, RNA in situ) PMID:23920106; (TS28, RNA in situ) PMID:23920106
- Aicda (activation-induced cytidine deaminase): (TS25, RNA in situ) PMID:23920106; (TS28, RNA in situ) PMID:23920106
- Mbd4 (methyl-CpG binding domain protein 4): (TS28, RNA in situ) PMID:23920106; (TS25, RNA in situ) PMID:23920106
- Smug1 (single-strand selective monofunctional uracil DNA glycosylase): (TS28, RNA in situ) PMID:23920106; (TS25, RNA in situ) PMID:23920106
- Baz2a (bromodomain adjacent to zinc finger domain, 2A): (TS25, RNA in situ); (TS25, RNA in situ) PMID:21905163
- Cdh1 (cadherin 1): (TS28, RNA in situ); (TS25, RNA in situ) PMID:21905163; 5 more
- Elf3 (E74-like factor 3): (TS25, RNA in situ) PMID:21905163; (TS25, RNA in situ)
- Msh2 (mutS homolog 2): (TS25, RNA in situ) PMID:23920106; (TS28, RNA in situ) PMID:23920106
- Tmprss2 (transmembrane protease, serine 2): (TS25, RNA in situ); (TS25, RNA in situ) PMID:21905163
- Axin2 (axin 2): (TS25, knock-in reporter) PMID:21936019; (TS28, RNA in situ); 2 more
